peptidyl-prolyl cis-trans isomerase activity (GO:0003755)
Danio rerio, FishEnrichr library GO Molecular Function 2018

Set type: genes annotated to a Gene Ontology molecular function

Genes (24):
ppid ppie cwc27 ptpa ppig ppwd1 fkbp1ab ppiab LOC100333141 ppib ppifb nktr ppiaa ppil6 ppifa ppil2 fkbp1b fkbp5 ppil1 fkbp1aa pin1 ppil3 fkbp4 ppih
